# developmental and epileptic encephalopathy 74

Organism: Homo sapiens
Source: Rat Genome Database disease ontology annotations
Evidence codes: IAGP association of genotype and phenotype

A developmental and epileptic encephalopathy characterized by onset in the first months of life of refractory seizures and severe global developmental delay with hypotonia, severe motor impairment, roving eye movements, and absent language that has material basis in heterozygous mutation in the GABRG2 gene on chromosome 5q34.

Genes annotated directly (1):
- GABRG2 (gamma-aminobutyric acid type A receptor subunit gamma2): IAGP from ClinVar; IAGP from OMIM; IAGP from ClinVar PMID:22539854; 2 more

Identifier: DOID:0112210
Synonyms: DEE74; early infantile epileptic encephalopathy 74; EIEE74
Parent terms: is a early infantile epileptic encephalopathy; is a autosomal dominant disease; is a developmental and epileptic encephalopathy
